# RT112

Organism: Homo sapiens
Source: Harmonizome dataset CCLE Cell Line Gene CNV Profiles
Set type: cell line
Association: gene-cell line associations by copy number variation of gene across cell lines
Measurement: copy number variation by microarray

Human urinary bladder transitional cell carcinoma established from the transitional cell carcinoma histological grade G2 excised from a female patient with untreated primary urinary bladder carcinoma in 1973. (BRENDA Tissue and Enzyme Source Ontology, BTO_0003724)

High copy number (611):
CALM1 ATP8A2 KCNIP4 CPA6 TSPAN7 LIPI SLC47A1 RNF112 ALDH3A2 MAPK7 MFAP4 EPN2-IT1 GRAP FGFR3 TACC3 FGF7P6 EPN2-AS1 MIR1180 B9D1 EPN2 CRIPAK GRAPL MIR3138 LETM1 FAM53A
SLBP TMEM129 WDR1 CDRT4 TVP23C TVP23C-CDRT4 TBC1D26 CDRT15P2 NSD2 DKK3 USP47 HSD3BP4 MED9 RASD1 PEMT CDRT7 SACK1G PRPSAP2 SLC5A10 LINC01085 MIR33B SREBF1 SMCR5 CACNA2D1 ALDH3A1
SLC47A2 MICAL2 RAI1 SPECC1 CCDC144CP DRD5 MEIS3P1 MIR4731 ZNF518B MIR548I2 KRT17P5 MIR1288 CLNK TEKT3 FBXW10B EVPLL TRIM16 ZNF286A MIR4798 GRPEL1 FLJ36777 TADA2B CFAP184 LOC100129931 MIR4454
TBC1D14 NT5M FLCN PLD6 COPS3 MPRIP AKAP10 ULK2 MIEF2 SMCR8 SHMT1 LLGL1 ALKBH5 FLII MYO15A ATPAF2 DRC3 DRG2 TOP3A TOM1L2 GID4 FBXW10 TVP23B ZNF286B FOXO3B
LINC01096 LINC01097 NKX3-2 MIR5091 HSP90AB2P PARVA ZBED11 TAPT1 FGFBP1 FGFBP2 TAPT1-AS1 FBXL5 FAM106A SMIM20 C1QTNF7 CCDC144BP CD38 BST1 TRIM16L TTC19 ZSWIM7 UBB CENPV ZNF287 ADORA2B
ZNF624 HMX1 LOC650293 PIGL NCOR1 PMP22 LGI2 AFAP1-AS1 SEPSECS SEPSECS-DT CCDC149 HTRA3 LGALS9C MIR4275 TBC1D19 MIR572 HS3ST1 STIM2 PSAPL1 WFS1 LOC285484 JAKMIP1 MIR378D1 CLRN2 QDPR
SH3TC1 AFAP1 PI4K2B CC2D2A CCKAR RBPJ SEL1L3 DCAF16 NCAPG MED28 FAM184B DHX15 TBC1D28 MIR573 PPARGC1A RAB28 TNFRSF13B LOC100505912 USP32P2 BOD1L1 KRT16P2 TRPV2 SNORD49B SNORD49A SNORD65
LRRC75A SNHG29 ANAPC4 NCOA7 CPEB2-DT CPEB2 ZCCHC4 KCNIP4-IT1 SLC34A2 GPR78 TRMT44 LINC01587 ACOX3 SOD3 EVC2 EVC BLOC1S4 MRFAP1L1 S100P ADGRA3 LINC01548 EPCIP PAXBP1-AS1 CFAP298 EPCIP-AS1
GBA3 LCORL LINC00160 ABLIM2 OLIG1 OLIG2 CLIC6 LINC01426 MAN2B2 MRFAP1 MSX1 CYTL1 ZBTB49 LYAR TMEM128 NSG1 STX18 STX18-AS1 LOC93622 MIR4274 LINC00515 MIR155 LINC00158 MIR155HG JAM2
ATP5PF GABPA CPZ PPP2R2C USP17L30 USP17L12 USP17L9P USP17L29 USP17L26 USP17L27 USP17L18 USP17L24 USP17L25 USP17L6P USP17L10 USP17L11 USP17L13 USP17L15 USP17L17 USP17L19 USP17L5 USP17L20 USP17L28 USP17L21 USP17L22
CRMP1 SYNJ1 KRTAP19-4 KRTAP19-3 KRTAP19-5 KRTAP19-2 KRTAP19-1 KRTAP13-4 KRTAP15-1 KRTAP13-3 GRIK1-AS1 KRTAP13-1 KRTAP13-2 KRTAP27-1 KRTAP23-1 MIR4327 KRTAP26-1 KRTAP24-1 CLDN8 KRTAP25-1 LINC00307 LINC00310 LDB2 DONSON IL10RB-DT
IFNAR2 TCP10L IFNGR2 IFNAR1 PAXBP1 KRTAP19-8 SMIM11 KCNE2 RCAN1 CRYZL1 ABCC6P2 CTBP1-DT TMED11P LOC100130872 CTBP1 PROM1 LOC339622 SLC5A3 LOC100133461 RNF212 OTOP1 LINC00649 ATP5PO ADRA2C TMEM175
GAK RNF4 CFAP99 CLDN17 LOC100506136 ZNF876P IDUA DGKQ ZNF721 PIGG ZNF141 KRTAP20-1 KRTAP21-2 KRTAP6-3 KRTAP6-1 KRTAP21-1 KRTAP22-2 KRTAP21-3 KRTAP6-2 KRTAP11-1 KRTAP20-4 KRTAP22-1 KRTAP20-3 KRTAP20-2 KRTAP19-7
KRTAP19-6 KRTAP8-1 KRTAP7-1 APP RUNX1-IT1 LINC00159 MRPS6 SOD1 SCAF4 KIAA0232 MIS18A MRAP SON GART ADAMTS1 LINC00113 ADAMTS5 MIR4759 TMEM50B LINC00161 EVA1C SNORA80A URB1-DT URB1 LRPAP1
LINC00314 KCNE1 HGFAC LAP3 DNAJC28 UVSSA SPON2 LINC00955 NPIPA1 HAUS3 MIR4800 MXD4 ZFYVE28 FAM86EP SLC75A1 NOP14 NOP14-AS1 ADD1 HTT-AS GRK4 ATP5ME ITSN1 MRPL39 ZNF732 FGFRL1
SLC26A1 MIR802 SLIT2-IT1 HEMK2 PCGF3 TNIP2 LINC00317 RUNX1 LINC00189 BACH1 MAP3K7CL CCT8 USP16 LTN1 RWDD2B SLC49A3 MYL5 MAEA WDR4 SORCS2 NOMO1 PACRGL DOK7 PDE6B ICOSLG
DNMT3L TMPRSS15 CFAP410 PFKL AIRE PCDH7 MSANTD1 HTT CYYR1 GRIK1-AS2 TIAM1 TSPEAR-AS2 KRTAP10-2 KRTAP10-1 KRTAP10-3 KRTAP10-4 KRTAP10-5 KRTAP10-7 GRIK1 DEFB131A LINC00308 FAM3B MX1 LINC00323 DSCAM-IT1
MX2 BACE2 MIR4760 DSCAM-AS1 PLAC4 MIR3197 RIPK4 LINC00112 LINC00479 LINC00111 SH3BP2 LINC03147 FAM193A CBS U2AF1 C21orf91 PKNOX1 C21orf91-OT1 LGALS9B D21S2088E PDE9A CBR1 SETD4 NDUFV3 LINC00320
KRTAP12-1 KRTAP10-8 KRTAP12-2 KRTAP12-3 KRTAP12-4 KRTAP10-11 KRTAP10-9 KRTAP10-12 MIRLET7C MIR99A CHODL LRRC3-DT LRRC3 TRPM2 KRTAP10-6 CRYAA VPS26C DSCR9 CSTB RRP1 LOC284837 PDXK IL10RB PRDM15 PIGP
RIPPLY3 ZNF295-AS1 ZBTB21 ABCG1 TFF3 PCP4 TFF2 MIR218-1 DYRK1A CDRT15L2 LOC100129917 UMODL1-AS1 ASPNAT CBR3 RSPH1 TFF1 TMPRSS3 UBASH3A ABCA11P SIM2 MTRNR2L1 PWP2 GATD3 ZNF595 CHAF1B
RRP1B POLN MORC3 RGS12 LINC01549 SSR4P1 LINC00163 PICSAR SUMO3 UBE2G2 PTTG1IP IGSF5 DIP2A-IT1 FLJ36000 KCNJ6 LINC00319 KRTAP10-10 SLC37A1 DSCAM NICOL1 CBR3-AS1 LINC00313 NELFA MIR943 SCARNA22
CLDN14 B3GALT5 MIR125B2 HLCS AGPAT3 TRAPPC10 C2CD2 ANKRD20A11P C21orf58 PCNT YBEY CXADR BTG3 SLX9 LINC01547 ITGB2 ITGB2-AS1 DOP1B LINC00114 ETS2 KCNJ15 TMEM11 NATD1 SH3BGR LCA5L
ADARB1 DSCR10 CPLX1 MCM3AP-AS1 MCM3AP LSS GET1 USP22 STK32B CCDC144NL DHRS7B POFUT2 LOC642852 PRMT2 KRT16P3 PSMG1 LOC100129027 BRWD1-AS1 COL18A1-AS2 COL18A1-AS1 DSCR4 FAM106C FTCD SPATC1L DSCR8
TTC3 KCNJ12 KCNJ18 HMGN1 MIR99AHG COL6A1 B3GALT5-AS1 USP32P1 MAP2K3 LOC100133286 BRWD1 ZNF718 CCDC144A FAM27E5 S100B PCBP3 NRIP1 NCAM2 HSPA13 COL6A2 HUNK TSPEAR SAMSN1 SAMSN1-AS1 LOC388813
ABCC13 DIP2A RBM11 LINC02693 GABRA4 COX7B2 UMODL1 COMMD8 SIK1 ATP10D POTED

Low copy number (538):
MTMR1, PSIP1, HLA-DQA1, SEPTIN14P20, MIR4330, GPR50, CCDC171, HMGB3, GLIPR2, CD99L2, ISL2, MIR128-1, LOC100507600, CXCR4, DARS1, FAM74A4, MCM6, LCT, CACNA2D3, UBXN4, FBXL21P, FAM86DP, YY1P2, TAS2R43, NXPH2,
SPOPL, KIF5C, GLYATL2, GLYAT, EPC2, KYNU, PDE1C, HNMT, ZFP91-CNTF, ZFP91, CNTF, TMEM132B, PABPC1P2, SLC25A18, PARP4, ASB2, LPXN, OR5B21, OR5B2, OR5B3, OR5B12, OR5B17, TMEM178B, R3HDM1, ACTR8,
SELENOK, ZEB2-AS1, PRH1-PRR4, ESRG, IL17RB, ZEB2, ACVR2A, ORC4, SMARCA2, CYP4F12, CHDH, TEX41, NLRP11, DPH1, OVCA2, MIR212, MIR132, HIC1, CLUH, OR1G1, OR1A2, OR1D2, OR1A1, OR3A2, OR3A1,
SNORD91A, SNORD91B, TSR1, SRR, MNT, SERPINF2, MIR1253, PAFAH1B1, OR1E2, OR1D4, OR1E1, OR3A3, ASPA, SPATA22, WDR81, MIR22, TLCD2, MIR22HG, TRPV3, RPA1, METTL16, BHLHA9, TRARG1, P2RX5-TAX1BP3, TAX1BP3,
P2RX5, EMC6, ATP2A3, MYBBP1A, GGT6, SPNS2, P2RX1, CAMKK1, HASPIN, RTN4RL1, SHPK, OR3A4P, MYO1C, PITPNA-AS1, QTMAN, PRPF8, SCARF1, RILP, INPP5K, ARHGAP15, TAS2R39, OR1D5, WNT5A, PIP, SERPINF1,
SLC43A2, CRK, MIR3938, SMYD4, LRTM1, SGSM2, NCBP3, VMO1, PSMB6, PLD2, MINK1, CHRNE, GLTPD2, C17orf107, TM4SF5, INCA1, GP1BA, SLC25A11, RNF167, ENO3, CAMTA2, SPAG7, PFN1, SLC52A1, CTNS,
KIF1C, MRM3, TASOR, DENND6A, ARHGEF3-AS1, ASB14, ARF4, PDHB, KCTD6, ZNF594, ACOX2, USP6, RPP14, FAM107A, APPL1, CACNA2D3-AS1, ZNF232, SMG6, YWHAE, ERC2-IT1, RPAIN, MIS12, DERL2, LOC728392, C1QBP,
RABEP1, SNTN, ZMYND15, MED11, CXCL16, ARRB2, MIR5009, VAV2, PIMREG, CNTNAP3B, AIPL1, GEMIN4, DBIL5P, TLCD3A, GLOD4, PDE12, PSMD6-AS2, PSMD6, SLMAP, CAMP, MIR4443, CDC25A, PRICKLE2-AS3, PRICKLE2-AS2, NME6,
SPINK8, ZNF589, TREX1, PLXNB1, TMA7, CCDC51, ATRIP, LINC00994, PRICKLE2-AS1, PXK, LIAT1, CSPG5, PTPN23, DNASE1L3, CYB5D2, KLHL18, HLA-H, SMTNL2, PELP1, RFLNB, MIR4272, HESX1, LYPD6B, DNAH12, C17orf100,
ALOX15P1, MIR4520-1, MIR4520-2, ABHD6, THOC7, C3orf49, PRICKLE2, SLC13A5, FAM3D, ANKFY1, UBE2G1, MIR4793, UCN2, MST1, APEH, SHISA5, IP6K2, ELP6, MTAP, MIR425, IMPDH2, WDR6, NDUFAF3, DALRD3, MIR191,
P4HTM, NUP88, MIR3136, CDHR4, RNF123, AMIGO3, GMPPB, MIR5193, INKA1, UBA7, MST1R, MON1A, CAMKV, PARP3, ABHD14B, RPL29, GPR62, ACY1, RRP9, PCBP4, ABHD14A, MANF, RBM15B, CHRNA6, IQCF5,
IQCF1, ABHD14A-ACY1, THAP1, MIR4469, IQCF2, UBA3, PITPNM3, POTEA, KIAA0753, TXNDC17, MED31, SLC25A20, SPATA12, PRKAR2A, PITPNA, MIR1226, MIR711, COL7A1, UQCRC1, ARL6IP5, FBXW12, LINC00696, BSN, BSN-DT, TMEM89,
SLC26A6, CELSR3, SCIMP, POC1A, CFAP20DC, ZZEF1, ZFP3, NLRP1, SHQ1, TIMM22, TRAIP, KBTBD8, TMF1, WSCD1, GPR27, PROK2, CEP15, FEZF2, IP6K1, QARS, CIMIP7, RBM5, RBM5-AS1, NAA80, IFRD2,
HYAL3, DCAF1, GRM2, IQCF4P, IQCF6, IQCF3, KAT6A, GNAI2, SEMA3B, LSMEM2, RNF170, SYNPR-AS1, LMOD3, ARIH2OS, MIRLET7G, TWF2, TLR9, PPM1M, ALAS1, ARIH2, ARHGEF15, RANGRF, SLC25A35, DHX30, DKK4,
VDAC3, DUSP7, RNF222, RPL26, DOC2B, XAF1, KRABD2, LOC100128288, LOC100130950, PFKFB4, FNTA, SPDYE4, HOOK3, CCDC42, HGSNAT, GXYLT2, ZNF490, TRPV1, TMEM132C, MIR3183, PTPRG-AS1, SMIM19, USP19, CCDC71, KLHDC8B,
LAMB2, LAMB2P1, QRICH1, IHO1, GNAT1, SEMA3F, SLC38A3, STIMATE-MUSTN1, MUSTN1, STIMATE, TUSC2, HYAL2, LINC00870, NICN1, IL17RD, TMEM115, ZMYND10, CYB561D2, NPRL2, TCTA, AMT, RASSF1, GPX1, MFSD6L, ELAC2,
FBXO39, CHRNB3, LOC284009, VAMP2, BORCS6, POLB, MIR4521, RAD54L2, ALOX12, MIR497, SLC16A11, MIR497HG, LOC100506713, SLC16A13, BCL6B, BACC1, MIR195, RNASEK-C17orf49, RNASEK, CLEC10A, NDEL1, ASGR2, NCKIPSD, SMARCC1, AP3M2,
TMEM107, POMK, PLSCR3, ALOX12P2, MIR324, ACADVL, ELP5, GABARAP, PHF23, CLDN7, CTDNEP1, DVL2, SLC2A4, CNTROB, ASGR1, YBX2, IFNA1, C3orf62, MIR4271, DAG1, SNORD69, SNORD19B, SNORD19, NEK4, SPCS1,
NLGN2, TMEM256-PLSCR3, TMEM256, LINC00698, SLC20A2, HYAL1, TEX264, C3orf18, HEMK1, PIK3R5, MIR4787, PIK3R6, MAGI1-AS1, TRAPPC1, RBM6, GLYCTK, MIR135A1, FLNB, MIR31, KCNAB3, CHD3, LOC284023, SCARNA21, TNFSF13, PER1,
TNFSF12-TNFSF13, TNFSF12, AURKB, MYH10, MAGOH2P, ADPRM, SCO1, MYH3, MIR486-1, PFAS, NKX6-3, PLAT, CFAP52, TNK1, GPS2, NEURL4, ACAP1, EIF5A, HES7, DLG4, ALOX12B, MIR4314, POLR2A, SLC35G6, EBLN2,
GUCY2D, ALOXE3, TEKT1, DHX33, TNNC1, SEMA3G, LINC00324, CTC1, NAA38, CYB5D1, TMEM88, KDM6B, RPL29P2, TMEM220, ITIH1, GNL3, GLT8D1, UQCC5, NT5DC2, NISCH, CISH, STAB1, CHRNB1, ADAMTS9-AS2, SPEM1,
SPEM2, TMEM102, FGF11, GINS4, EFNB3, CCDC66, USP4, MIR1284, EIF4E3, NDUFA10, ITIH4, WDR82, IFNE
